Structure: SM2L.pa
Species: Caenorhabditis elegans
Database: WormBase anatomy annotations
Description: post-embryonic cell of pedigree SM2L.pa
Identifier: WBbt:0007320
Parent terms: is a post-embryonic cell

Genes expressed here (1):
- dig-1 (Mesocentin): WBPaper00028377
